hypoblast
Danio rerio, ZFIN single-gene phenotypes, by affected structure or process

The inner of the two layers of the blastoderm that forms during gastrulation and give rise to the definitive mesoderm and endoderm.

Identifier: ZFA:0000117
Synonyms: mesendoderm
Parent terms: is a anatomical entity; is a embryonic structure; part of germ ring
Child terms with annotated genes: axial hypoblast (9)
Aspect: zebrafish anatomy

Genes whose perturbation gives this phenotype (21):
- apela (apelin receptor early endogenous ligand): (movement quality) apela<a141/a141> (AB/TL) ZDB-PUB-140317-12
- araf (A-Raf proto-oncogene, serine/threonine kinase): (has extra parts of type somatic stem cell) TU + MO1-araf + MO2-araf ZDB-PUB-130423-15
- cdt1 (chromatin licensing and DNA replication factor 1): (apoptotic) AB + MO2-cdt1 ZDB-PUB-090330-4
- cfl1 (cofilin 1): (cell projection decreased amount) AB/TU + MO2-cfl1 ZDB-PUB-110110-17
- diaph2 (diaphanous related formin 2): (cell projection decreased amount) WT + MO2-diaph2 ZDB-PUB-081028-11
- gdf3 (growth differentiation factor 3): (decreased amount) gdf3<a164/a164> (AB/TL) ZDB-PUB-171117-8; (absent) gdf3<zy52/zy52> (AB) ZDB-PUB-171117-6; (absent) gdf3<zy51/zy51> (AB) ZDB-PUB-171117-6; 1 more
- gmnn (geminin DNA replication inhibitor): (decreased thickness) AB + MO2-gmnn ZDB-PUB-090330-4
- mcm5 (minichromosome maintenance complex component 5): (apoptotic) AB + MO1-mcm5 ZDB-PUB-090330-4
- osr1 (odd-skipped related transcription factor 1): (has extra parts of type endodermal cell) AB/TU + MO2-osr1 ZDB-PUB-140923-29
- pigp (phosphatidylinositol glycan anchor biosynthesis, class P): (convergent extension process quality) WT + MO1-pigp ZDB-PUB-150114-1
- pkd2 (polycystic kidney disease 2): (calcium-mediated signaling process quality) WT + MO3-pkd2 ZDB-PUB-150211-27
- ptenb (phosphatase and tensin homolog B): (cell projection direction) AB/TU + MO1-ptenb ZDB-PUB-110518-6; (cell projection physical object quality) AB/TU + MO1-ptenb ZDB-PUB-110518-6
- ptk2ab (protein tyrosine kinase 2ab): (cell migration decreased rate) WT + MO6-ptk2ab ZDB-PUB-200226-12; (cell migration disrupted) WT + MO6-ptk2ab ZDB-PUB-200226-12; (cell migration process quality) WT + MO6-ptk2ab ZDB-PUB-200226-12; 1 more
- rela (RELA proto-oncogene, NF-kB subunit a): (apoptotic) AB + MO1-rela ZDB-PUB-090330-4
- s1pr1 (sphingosine-1-phosphate receptor 1): (mesodermal cell decreased speed) WT + MO1-s1pr1 ZDB-PUB-080826-15
- s1pr2 (sphingosine-1-phosphate receptor 2): (mesodermal cell spatial pattern) WT + MO1-s1pr2 ZDB-PUB-080826-15
- sox32 (SRY-box transcription factor 32): (lacks all parts of type endodermal cell) AB/TU + MO2-sox32 ZDB-PUB-140923-29
- tbx16 (T-box transcription factor 16): (bleb increased amount) WT + MO1-tbx16 + MO2-tbx16 ZDB-PUB-110503-11
- tdgf1 (teratocarcinoma-derived growth factor 1): (decreased amount) tdgf1<tz257/tz257> ZDB-PUB-171117-8
- wnt11f2 (wnt 11, family member 2): (mesodermal cell cellular motility) wnt11f2<tx226/tx226> ZDB-PUB-080826-15; (mesodermal cell decreased speed) wnt11f2<tx226/tx226> ZDB-PUB-080826-15; (mesodermal cell spatial pattern) wnt11f2<tx226/tx226> ZDB-PUB-080826-15
- wnt5b (wingless-type MMTV integration site family, member 5b): (cell projection spatial deviation) WT + MO1-wnt5b ZDB-PUB-030408-5; (cell circular) WT + MO1-wnt5b ZDB-PUB-030408-5

Further genes annotated to more specific terms (6):
ppp1r12a foxa3 cdh1 foxh1 myo1b ezrb
